KCNE2 (Homo sapiens): relations recorded in curated interaction databases

KCNE2 interacts with ATP4A (BioGRID) [PMID 17255364]; CACNA1C (BioGRID) [PMID 24681347]; HCN2 (BioGRID) [PMID 12856183]; HCN4 (BioGRID) [PMID 12856183]; KCNH2 (HPRD) [PMID 11278781]; KCNQ1 (BioGRID/HPRD) [PMID 11101505].
KCNE2 is in a complex with KCNB1 (CORUM) [PMID 19219384]; KCNH2 (IntAct/CORUM) [PMID 10219239, 14681455]; KCNQ1 (CORUM) [PMID 11101505].